# neonatal period electroclinical syndrome

Organism: Homo sapiens
Source: Alliance of Genome Resources disease annotations
Evidence codes: IEA electronic annotation

An electroclinical syndrome with onset in the neonatal period less than 44 weeks of gestational age.

Associated genes (1):
- FARS2 (phenylalanyl-tRNA synthetase 2, mitochondrial): implicated via orthology, IEA based on PheRS-m (Dme)

Further genes annotated to more specific terms (127):
- HAP1 (huntingtin associated protein 1)
- DMXL2 (Dmx like 2)
- FGF10 (fibroblast growth factor 10)
- SLC13A5 (solute carrier family 13 member 5)
- GABBR2 (gamma-aminobutyric acid type B receptor subunit 2)
- DNM1 (dynamin 1)
- CACNA1E (calcium voltage-gated channel subunit alpha1 E)
- AP3B2 (adaptor related protein complex 3 subunit beta 2)
- IDH3B (isocitrate dehydrogenase (NAD(+)) 3 non-catalytic subunit beta)
- FGF4 (fibroblast growth factor 4)
- GABRB3 (gamma-aminobutyric acid type A receptor subunit beta3)
- DOCK7 (dedicator of cytokinesis 7)
- HCN1 (hyperpolarization activated cyclic nucleotide gated potassium channel 1)
- FGF12 (fibroblast growth factor 12)
- ACTL6B (actin like 6B)
- SCN1B (sodium voltage-gated channel beta subunit 1)
- WWOX (WW domain containing oxidoreductase)
- PIGP (phosphatidylinositol glycan anchor biosynthesis class P)
- GOT2 (glutamic-oxaloacetic transaminase 2)
- DNM3 (dynamin 3)
- YWHAG (tyrosine 3-monooxygenase/tryptophan 5-monooxygenase activation protein gamma)
- CDK5RAP3 (CDK5 regulatory subunit associated protein 3)
- RHOBTB2 (Rho related BTB domain containing 2)
- DENND5A (DENN domain containing 5A)
- UGDH (UDP-glucose 6-dehydrogenase)
- FGF6 (fibroblast growth factor 6)
- SLC12A5 (solute carrier family 12 member 5)
- KCNQ3 (potassium voltage-gated channel subfamily Q member 3)
- SCN8A (sodium voltage-gated channel alpha subunit 8)
- GRIN2B (glutamate ionotropic receptor NMDA type subunit 2B)
- SCN3A (sodium voltage-gated channel alpha subunit 3)
- AARS1 (alanyl-tRNA synthetase 1)
- CDK8 (cyclin dependent kinase 8)
- FGF16 (fibroblast growth factor 16)
- SPTAN1 (spectrin alpha, non-erythrocytic 1)
- SCN5A (sodium voltage-gated channel alpha subunit 5)
- CPLX1 (complexin 1)
- FRRS1L (ferric chelate reductase 1 like)
- CDK19 (cyclin dependent kinase 19)
- GRIN2D (glutamate ionotropic receptor NMDA type subunit 2D)
- KCNQ4 (potassium voltage-gated channel subfamily Q member 4)
- PLCB1 (phospholipase C beta 1)
- MDH2 (malate dehydrogenase 2)
- FGF19 (fibroblast growth factor 19)
- PNKP (polynucleotide kinase 3'-phosphatase)
- PIGB (phosphatidylinositol glycan anchor biosynthesis class B)
- CDKL5 (cyclin dependent kinase like 5)
- GABRA2 (gamma-aminobutyric acid type A receptor subunit alpha2)
- DNM2 (dynamin 2)
- SLC35A2 (solute carrier family 35 member A2)
- SLC1A2 (solute carrier family 1 member 2)
- CUX2 (cut like homeobox 2)
- SCN7A (sodium voltage-gated channel alpha subunit 7)
- UGP2 (UDP-glucose pyrophosphorylase 2)
- PHACTR1 (phosphatase and actin regulator 1)
- FGF22 (fibroblast growth factor 22)
- KCNQ2 (potassium voltage-gated channel subfamily Q member 2)
- SCN2A (sodium voltage-gated channel alpha subunit 2)
- CACNA1A (calcium voltage-gated channel subunit alpha1 A)
- GLS2 (glutaminase 2)
- ATP1A2 (ATPase Na+/K+ transporting subunit alpha 2)
- DALRD3 (DALR anticodon binding domain containing 3)
- PACS2 (phosphofurin acidic cluster sorting protein 2)
- DDRGK1 (DDRGK domain containing 1)
- FGF13 (fibroblast growth factor 13)
- FGF7 (fibroblast growth factor 7)
- NECAP1 (NECAP endocytosis associated 1)
- FGF3 (fibroblast growth factor 3)
- SYNJ1 (synaptojanin 1)
- ARX (aristaless related homeobox)
- ST3GAL3 (ST3 beta-galactoside alpha-2,3-sialyltransferase 3)
- TRAK1 (trafficking kinesin protein 1)
- HNRNPU (heterogeneous nuclear ribonucleoprotein U)
- NEUROD2 (neuronal differentiation 2)
- PIGA (phosphatidylinositol glycan anchor biosynthesis class A)
- ADAM22 (ADAM metallopeptidase domain 22)
- TRAK2 (trafficking kinesin protein 2)
- SZT2 (SZT2 subunit of KICSTOR complex)
- KCNQ5 (potassium voltage-gated channel subfamily Q member 5)
- ARV1 (ARV1 fatty acid homeostasis modulator)
- FGF11 (fibroblast growth factor 11)
- IDH3G (isocitrate dehydrogenase (NAD(+)) 3 non-catalytic subunit gamma)
- PIGQ (phosphatidylinositol glycan anchor biosynthesis class Q)
- CNPY3 (canopy FGF signaling regulator 3)
- KCNA2 (potassium voltage-gated channel subfamily A member 2)
- GABRB1 (gamma-aminobutyric acid type A receptor subunit beta1)
- FGF21 (fibroblast growth factor 21)
- KCNB1 (potassium voltage-gated channel subfamily B member 1)
- KCNT1 (potassium sodium-activated channel subfamily T member 1)
- SCN9A (sodium voltage-gated channel alpha subunit 9)
- SMC1A (structural maintenance of chromosomes 1A)
- UFSP2 (UFM1 specific peptidase 2)
- EEF1A2 (eukaryotic translation elongation factor 1 alpha 2)
- RNF13 (ring finger protein 13)
- GABRA1 (gamma-aminobutyric acid type A receptor subunit alpha1)
- GABRA5 (gamma-aminobutyric acid type A receptor subunit alpha5)
- STXBP2 (syntaxin binding protein 2)
- SCN4A (sodium voltage-gated channel alpha subunit 4)
- IDH3A (isocitrate dehydrogenase (NAD(+)) 3 catalytic subunit alpha)
- ITPA (inosine triphosphatase)
- RARS2 (arginyl-tRNA synthetase 2, mitochondrial)
- UBA5 (ubiquitin like modifier activating enzyme 5)
- ARHGEF9 (Cdc42 guanine nucleotide exchange factor 9)
- CAD (carbamoyl-phosphate synthetase 2, aspartate transcarbamylase, and dihydroorotase)
- SLC25A12 (solute carrier family 25 member 12)
- PARS2 (prolyl-tRNA synthetase 2, mitochondrial)
- SLC25A22 (solute carrier family 25 member 22)
- STXBP1 (syntaxin binding protein 1)
- KCNT2 (potassium sodium-activated channel subfamily T member 2)
- GLS (glutaminase)
- GUF1 (GTP binding elongation factor GUF1)
- FGF5 (fibroblast growth factor 5)
- GAD1 (glutamate decarboxylase 1)
- SCN11A (sodium voltage-gated channel alpha subunit 11)
- EEF1A1P5 (eukaryotic translation elongation factor 1 alpha 1 pseudogene 5)
- SCN10A (sodium voltage-gated channel alpha subunit 10)
- TBC1D24 (TBC1 domain family member 24)
- RHOBTB1 (Rho related BTB domain containing 1)
- GABRG2 (gamma-aminobutyric acid type A receptor subunit gamma2)
- EEF1A1 (eukaryotic translation elongation factor 1 alpha 1)
- NTRK2 (neurotrophic receptor tyrosine kinase 2)
- GNAO1 (G protein subunit alpha o1)
- SCN1A (sodium voltage-gated channel alpha subunit 1)
- MDH1 (malate dehydrogenase 1)
- ALG13 (ALG13 UDP-N-acetylglucosaminyltransferase subunit)
- SIK1 (salt inducible kinase 1)
- CYFIP2 (cytoplasmic FMR1 interacting protein 2)

Identifier: DOID:0050702
Parent terms: is a electroclinical syndrome
Child terms with annotated genes: early infantile epileptic encephalopathy (126); benign neonatal seizures (3); early myoclonic encephalopathy (1)
